# MYOD1

Organism: Homo sapiens
Source: Harmonizome dataset JASPAR Predicted Human Transcription Factor Targets 2025
Set type: transcription factor
Association: target gene-transcription factor associations predicted using known transcription factor binding site motifs
Measurement: association by computational motif search

myogenic differentiation 1. This gene encodes a nuclear protein that belongs to the basic helix-loop-helix family of transcription factors and the myogenic factors subfamily. It regulates muscle cell differentiation by inducing cell cycle arrest, a prerequisite for myogenic initiation. The protein is also involved in muscle regeneration. It activates its own transcription which may stabilize commitment to myogenesis. [provided by RefSeq, Jul 2008] (NCBI Entrez Gene Database, 4654)

Genes (2500):
SLC39A13-AS1, SCGB1C2, H4C15, TFDP1, PSG8, SLC17A7, PDE4C, TACR1, PRR20E, ARTN, GRK1, MOCOS, PTBP1, P2RY8, WFIKKN1, VPS72, PRSS58, SDF4, FZR1, RGS14, ITSN2, GPS1, HNF1A, TBC1D3I, GOLT1A,
RHOD, KRTAP5-11, JRK, DMPK, AIRE, CELA3A, SPDYE8, IL18BP, MAB21L4, BTBD17, SFTPB, SLC22A25, RIMBP3, EDF1, TBC1D3G, DMAP1, CCDC166, HERPUD1, H2AB2, RPL15, VDR, CLDN5, CSRP1, EBI3, POFUT2,
GUCA1ANB-GUCA1A, TTF2, STAM2, PCDHA6, EPC2, PQBP1, NAA25, TMEM52, NPIPA2, ANXA8L1, LILRA6, SMOX, TCAP, CBFA2T3, ZNF101, AGXT, SLC41A2, MRPL30, PROC, ZNF772, PIM2, PSG11, ALLC, NAT8, ADM5,
LGALS9C, PADI6, SFTPA2, NOL9, TEKT2, STX17, SLC1A6, KRTAP9-9, RIMBP3C, ALPP, POLG2, RFX2, AK1, RNF138, TPST1, ZP4, H2BK1, FFAR3, PSG3, IGFALS, MOGAT2, SLC48A1, PSG9, TAS1R1, DIDO1,
DHCR24, FAM236C, SPNS1, LOC107987479, UBTD1, SYCP2, CCN6, SFXN4, FAM13C, RBL1, GALNT18, MTA1, LRRC43, POU2AF1, FXYD2, KCNH1, SLC24A4, PADI1, SLC68A1, KCNH8, AKAP17A, PLK5, KPNA7, PICK1, CENPS-CORT,
GINS2, ADIRF, VIL1, GLYCTK, SEC14L2, UROD, DCDC2C, GPR15LG, EDN3, LRRC14, FZD9, PKD2L1, CRB3, TIMCC, KIF7, IL9R, TSTD1, RIPK2, TAF11L10, MFSD8, ADGRV1, SLC9A7, PTCRA, CABP4, SPSB3,
CT45A8, FBN1, CCDC141, SYT12, FOXN1, DYM, KCNJ5, SLC14A2, RAB25, ANKRD40CL, MAT1A, DUT-AS1, SLC4A2, MOB2, MINDY4, RNF113B, HDHD3, C1QTNF1, MROH6, CTAG2, PIRT, SLC7A8, RGPD1, PABPN1L, OGFR,
SULT2B1, USP32, EXD3, NOXA1, DESI2, LOC100996750, CTSD, OR6B3, APOL2, MYBPC3, CDK10, UBE2L3, TMEM210, ZNF761, PRKAR1B, CEACAM8, RGS8, PLIN5, S100A2, NPFFR1, HSD17B4, MBD5, PYCR1, EDDM3B, TMEM121B,
NPC2, ISCA2, UBE2G1, BOK, ADGRB1, HID1, FMR1NB, CYP24A1, SPDEF, KRT15, PRAMEF9, RRAGC, VWA1, PHGDH, CRY2, SLPI, STOML1, PML, CD163L1, TMT1B, LCN10, AKR1B10, ARC, ISOC2, HLF,
FOLR2, MYH11, TBCD, OAS3, TEF, AGAP9, PRPH2, IGFN1, ZNF287, AGA-DT, STMN2, MYMK, GALNS, RASAL1, MBD1, GABRB3, FAM135B, SLURP1, SLC7A4, OPLAH, RNF141, GPR179, DNAH1, MIURF, BTNL8,
CHURC1-FNTB, BTBD6, OR4F17, GYPE, RNASE1, OR4X1, CCDC106, CCDC14, TIMM13, GALNT17, LCNL1, SLC12A7, ADGRG1, NELFE, SKIC2, CNOT6, BEX5, GRIP2, GPR6, COLQ, NRG2, FCN2, KRTAP4-9, RGS3, KCNK17,
SPAG8, PRSS23, MOGAT3, SPHKAP, ATP2B4, TAF2, PTX4, NPIPB8, PRAMEF8, AKR1C1, ITGB8, LRRC37A3, PLCG2, KCNJ11, CSP2, GLP2R, GSG1L2, CLCNKA, ZBTB47, ADTRP, SEC14L4, RXRA, OR2V1, CELA3B, DUSP13B,
DYRK1B, PROP1, IGLL1, SDR42E1, CAPN11, MTUS1, SCARB1, SPANXA2, DOK7, LTB4R, CIDEB, ZC3H12A, SYNC, CTRB1, ZNF782, GRM2, TRAPPC2L, CRTAC1, ST6GALNAC6, SPTB, LYPD1, RBMY1D, TNFRSF17, ERC2, SLCO4C1,
PRAM1, JUP, S100A9, TYW5, DAND5, ZNF565, UBFD1, EARS2, NAA30, VPS26C, ANAPC11, GDE1, ZNF630, SGPP2, FBXL12, KLHL26, CHODL, KCNAB2, GGT1, NDUFS3, SLFNL1, PRAMEF26, AQP4, STXBP5, PVALEF,
TAF11L9, IL11, FREY1, MCHR1, EGFL7, EPRS1, PTH2, PLA2G2F, PTPMT1, ADAMTS18, TIPE2, RCAN2, KCNS2, USP48, APOA5, ATP6V1C2, GPER1, FYTTD1, BEST4, SLC5A11, TMEM238L, CERS3, SOHLH1, NUMB, SUSD4,
UNC5A, SAR1B, CCDC148, PKP4, KLHL6, SOCS1, KIFC3, ISM2, CIRBP, PDCD11, ATP5MK, COL20A1, KYAT1, FAM163B, APOBR, F7, ERLN, CHI3L1, SPDYE1, AFAP1L2, FARP1, OLFM1, PAG1, RNF228, LAMB3,
CCDC89, PRSS55, RECQL4, LGALS3BP, CCDC39, NANOS1, TNS1, RGS9BP, CALHM3, SLC4A1, SPOCK2, LY6L, FN3K, BRF1, OTUD7A, UCMA, POLR1D, NMU, HSFX4, ARID3A, IGFBP2, PPY, SPDYE2B, WDR97, PLET1,
CDK20, OTOS, BNIP5, RAB43, NBEAL2, SCYGR1, RNASE12, SPINK2, PHGR1, DNER, CRAT, PTP4A3, IL27RA, TMCO5A, SLC22A15, SLC6A20, GPD1, ARAP1, ARMCX5-GPRASP2, ENPP4, CCDC187, SACK1E, TBC1D28, SEL1L3, VSIG2,
MIA3, DGCR6L, KEL, CD81, ZBP1, RAB5B, FAAP100, RNF103-CHMP3, HOXB7, MBL2, LRBA, SUDS3, WBP4, ELOF1, FREM3, CCNJL, PPP1R35, TRPV3, PPOX, CCDC9B, ARHGAP9, FYB2, FBXL20, MTNR1B, MFNG,
CRYBG2, RPLP0, TSR3, GNPTG, GPN1, OAT, SCUBE2, NPIPA8, KNSTRN, ADAMTS13, HERC3, STK25, ZNF180, HECTD4, MIF4GD, KLK9, OR2V2, USP17L30, USP17L28, USP17L22, USP17L23, USP17L20, USP17L5, USP17L29, USP17L26,
USP17L27, USP17L24, USP17L25, USP17L15, USP17L11, USP17L18, TEX44, HMMR, PUS7L, TSPAN7, SLC4A3, CST7, NGB, EXOSC4, RAMP1, USP36, TMEM204, TAF11L7, DUXB, TNFAIP2, ZNF367, ARPC1A, TM7SF2, OR52H1, SLC25A45,
SNAP91, BEAN1, GDNF, OR6T1, RPL37A, SPIN3, CYP1A1, NUP93, PBX4, UBL4A, OBSL1, STK4, USP17L10, CIB3, MTFP1, DOP1B, BPI, USP17L4, HECTD3, SYNGR3, SYCE1L, CALCOCO1, CYP4F8, ANO9, KCNS3,
TGM7, MLXIPL, STEAP3, DHCR7, ATP8B3, FCSK, ACVR1C, MDGA1, TNIP2, HBQ1, BCL2L12, LRRC53, DEF8, STK39, ABHD18, DMGDH, CASP4, COQ8B, ZNF85, UGT2B7, NLRP6, NUDT19, SPAG11B, CEP89, TMEM237,
CST5, HENMT1, PROZ, ASB2, PRR20G, TSPEAR, AP3M1, CACNG5, CCDC169-SOHLH2, CORO6, SLC38A1, H3C7, TTC39A, CD55, HLA-DOA, APOL4, HOXA7, AOC3, TBC1D3L, ZNF77, ALPK1, CACNA1H, H2BC4, AGAP5, SLC25A41,
GREB1L, KREMEN2, KRTAP11-1, ELL2, RAB7B, ICA1L, SNTG2, EHD1, CNRIP1, IFI27, MYOM2, CFAP298-TCP10L, LOC102724428, SRMS, FAM90A23, FAM90A7, FAM90A12, FAM90A11, FAM90A24, FAM90A22, HTR1F, CD9, PSG2, POLGARF, LRRC14B,
RPL36AL, ANXA2, GKN1, MDK, CERS1, OR2AP1, CYP51A1, CSTB, CALY, ANO7, PRR36, CEP76, ZNF696, SH3D19, SP8, KRTAP9-7, WNT3A, CCDC69, SHANK2, SLAIN1, POLR2J3, HNRNPUL1, AIFM2, RTL4, PGAM4,
PAPLN, ZNF727, KRT19, AEN, RABGGTA, NYX, FAM89B, TAC4, TIE1, TRIM6-TRIM34, TSPAN32, KCNAB1, MORN1, BIRC7, RASSF3, MAN2C1, PROM1, RALB, JCAD, IQANK1, TINCR, NPHP4, AMZ1, ARHGAP33, ECHDC2,
GALP, DENND2A, C2CD2L, PACC1, CCM2, DOCK11, RIOK3, ZNF548, OR2T5, TRPC3, FMNL3, GALNTL5, PDGFD, MMP26, TNFRSF10A, PRKAR2A, CACNA1G, KHDC1L, ACTG1, DDX46, KLHL36, LRP12, LYZL6, GAB3, STMN1,
NPAP1, KRTAP5-2, USP4, CTRC, RALGDS, FOXP3, FIS1, FAM111B, MPP7, FGF12, RBKS, ADAMTS16, NIT1, PFDN2, CACNG1, NTMT1, HRH2, TIMM22, ZZZ3, TCEAL6, RSPO1, GAL3ST1, C1R, DEFB106B, DHX34,
KRTAP9-2, CHRNB4, TAAR5, FAHD2A, HSP90B1, PXDN, PHKG1, SLBP, STH, SYTL1, ADARB1, TNNT3, NUF2, LGALS3, TAFAZZIN, CPXM2, EEF1AKMT4-ECE2, CHLSN, NHSL1, AKAP5, TAC3, CABP7, OBSCN, SLC11A2, TANK,
VAMP1, CRB2, APOC4, WDR27, CLTCL1, AP1M2, IL3RA, SMTNL2, KCNG2, PLCXD1, BRAT1, SUPT20HL2, KLHL30, CPNE6, NRIP3, OR9A4, ACTA1, TNR, ARHGEF2, KCNK18, ERVV-2, TMEM63A, EPPK1, PGPEP1, ETS2,
OR10R2, ADGRG7, UPK1A, PDGFC, IL10, MAP7, HPD, ARLN, CIDEC, BOLL, SQOR, RASA4, RASA4B, CDK5RAP1, MBIP, TM6SF1, CDK2AP2, APOL5, WFDC5, SLC49A3, IL10RB, TOR4A, LY6D, SRP9, GABARAP,
LRRC26, FAM47A, CYP4B1, CD37, CCNDBP1, IQCK, SPANXA1, FLT4, HCN2, FLT3LG, FCER1A, CLDN15, SLC25A22, AQP3, SERPINA1, CARNS1, SLC18A2, SLA2, TLR9, STAT3, DDI1, PLA2G2A, ITM2C, DNAJC18, DNAJB11,
EFR3B, GARIN5A, FARP2, SUV39H1, MPZ, OGG1, PPM1N, LILRA2, CFAP92, ASB1, GPHRA, KRT80, STAU1, PDE10A, ABCF2, H2BC6, CIMIP2B, PAWR, STAP1, DCBLD1, IL4, MCTP1, SMTNL1, ZNF74, CPA4,
GBP1, GALT, SEMA4D, BCL2L10, PGAP1, SPEGNB, CYP11B2, CYP11B1, UBL5, ST3GAL3, USP38, AZIN1, HAUS8, MPP3, SCNN1G, DDX18, TPI1, JAKMIP1, LPIN3, GFRA4, DNAJB13, DCUN1D5, RASGEF1B, NPPC, DYSF,
BBC3, SLC29A2, GNB1, CELF1, MTMR7, SLC75A1, RERE, SVOP, GABRG2, ATAT1, TNFAIP8L2-SCNM1, CYP4A11, SDHD, TIMM8B, TMEM129, PRXL2B, SLC46A1, MBLAC1, ZNF157, PRND, UBE3D, PHPT1, VPREB1, POM121C, NBEA,
PTPRA, STRBP, PLPPR2, BRDT, BCAS3, AHNAK, JPH3, FATE1, MORC4, ADGRL1, ATG9B, MRPS24, ADCY9, ZGLP1, ABLIM1, EPS15L1, LCN1, ZNF778, PPEF1, RSL1D1, SPANXN5, GFY, ACCSL, GGTLC1, SNX29,
RBMY1J, RBMY1B, ATP5PB, RAB18, RANGRF, STK24, GADD45GIP1, EIF6, ENPP2, DYNLT4, BSX, LRRC31, STYXL2, NOXO1, PLA2G12A, IL15RA, IL27, SMIM31, HOOK2, SUSD2, POMC, APOBEC2, NUBP2, TEX29, KCNMB1,
NPPB, NSMCE1, SPDYE11, SPDYE17, SPDYE12, RSPH9, LTK, PALS1, ZNF132, CEACAM7, LINGO4, INHBC, GIPR, NDUFA1, RNF113A, DENND2D, RBBP7, ABCB8, ANGPTL8, GLOD4, MRM3, DPEP1, MAGEB2, KDF1, ROPN1B,
UGT1A7, CCL19, ZNF92, FBLN2, LRRFIP1, PRR15, PAIP2, ZNF875, KRT79, ERCC5, SPINT1, FCRL5, HOOK3, EVPLL, PTPRK, TSFM, MEAK7, NRAS, GOLGA6L9, MRPL40, PLCH2, TMEM74, PRAG1, PPP1R10, SPTBN5,
AEBP1, MRAP2, CHTF18, FGF22, ALYREF, HAGHL, ALDH3B1, TBC1D1, KLHL31, COG5, DUS4L-BCAP29, ACADSB, TDRD12, PPP1R1C, SLC35F2, TBXA2R, PTPN4, PIAS4, RTL8B, TOGARAM2, SEL1L2, SHMT1, TMEM178B, CACUL1, FAM187B,
TRIM55, ACTR2, RHPN2, SIGLEC11, PPP1R13B, SLF2, ATP8B1, BOD1L2, LILRB5, KCNJ9, PTS, CCNC, NEXMIF, IZUMO2, BPIFB2, IFITM5, SHARPIN, PAFAH2, ABCC3, ZNF138, RBM44, SH3GLB1, CFAP107, TARP, TMA7B,
CD247, LIMS2, WSCD2, TLR2, SPDYE2, ARSF, KCNG4, MSANTD3-TMEFF1, KCP, TRPV6, TPD52L1, ASPDH, JOSD2, PEMT, CD276, EN2, SLC6A16, HIRA, NTRK1, NDUFA10, PRDM4, RPS6KA5, LRTM2, PSMD2, CCT3,
LZTFL1, MED31, TNNI1, BRICD5, METAP2, CT45A7, PRLR, CLASP1, GPAT3, SOX10, NADK, ZNF750, CCNK, SETD3, ECI1, CATIP, RBM15B, PIWIL1, PLEKHD1, TSPYL4, SCUBE3, BCAS1, MEF2A, FCHSD1, TBCB,
PPP1R27, CA6, GTF2IRD2B, UGT1A5, SOAT1, ZSCAN18, MED24, FANCI, PRELID3A, NODAL, CEACAM4, CLCF1, HS3ST3B1, EXOC3L2, ADRB3, PKIA, RTP2, MON2, HSPBP1, KRABD5, RBM33, C2CD4D, LY6E, PIP4P1, KRT16,
FNDC11, SCYGR7, DLL1, TPSB2, SEPSECS, TRAPPC5, CSDC2, GNAL, PCMTD1, ZNF233, HEATR5B, GPATCH11, ZNF717, HEXD, CEP131, CCDC154, ZNF136, CFB, ADGRF5, NDST4, ARHGDIG, DDI2, RNF186, PGM3, IL7,
ITGB5, PROM2, ANKRD65, FAM124B, XIRP1, RPL29, ACY3, SLITRK5, CUZD1, SLC19A1, RPP38, LRRN4, ETF1, CCZ1B, ETV1, PEX19, SLC12A1, ROGDI, PDPK1, KCNN4, PDE4A, CELA1, LRRC8E, ERCC3, KLF8,
DHRS7B, CHAMP1, SGTB, PKD1L2, LDHAL6A, NUTM2D, NUTM2B, NUTM2A, NXF1, PIGW, GSG1L, ARL11, KLC3, IL2RB, TUBA8, DSG1, VGLL4, SYT13, OSMR, PLA2G15, DYNC1H1, TAF11L8, ANAPC10, TPD52, SEMA5A,
PPP1R9B, PKP3, PSTPIP2, MATK, GRHL2, ZNF775, CEMP1, LY96, GNAI2, POLR2H, PSG5, CTAGE8, RPL30, LDLRAD1, DHH, RNF144B, ADGRE2, CKAP2, CHRND, MTMR4, SUMO2, DUOX2, TREM1, CNPPD1, PCDHB1,
TOGARAM1, TPPP, ARMCX5, PPIL2, ZNF423, POLK, USP17L13, TMEM213, E4F1, EBAG9, IQCB1, GREP1, RRP36, RASGEF1A, ST20-MTHFS, SLC22A13, IL3, ATG4D, CXCL8, CDH15, KRT84, PRSS38, LAMTOR5, MMACHC, SEMA3B,
PLPP7, LILRA5, ADAM11, GP2, ALOX15B, AMOTL1, PRNP, DBN1, CCDC142, ZNF75D, ZNF449, KIF3B, VWF, ILDR1, PNKD, P2RY13, SULF2, VPS50, ZNF846, USP17L21, USP17L19, USP17L17, USP17L12, METTL17, H3C13,
SF3B2, PRKCA, LGI3, SFTPC, ADAM32, NACAD, ITFG2, NOCT, CREB3L1, CALCB, SRI, THUMPD2, SLC27A1, NLRP8, RNF166, CTU2, CRKL, CASQ2, TMC8, CRIP2, ADRA1B, IGSF22, TUBA3E, TMEM161B, VXN,
ZNF165, CHPF, OR14J1, CNNM3, CFAP298, PRR7, RRAGD, CMC2, MSH6, SPMIP9, TGFBRAP1, KLRG1, CYTL1, GRIFIN, STARD10, TFF1, ZFP36, ZNF460, SUMF2, MESP2, OSTN, SIDT2, F8A3, RASL10A, DCLRE1A,
HTR3A, MAZ, BCAP29, ACTN2, TGM5, TSPAN16, PDE1B, SLC49A4, CTAG1A, FAM178B, DENND4A, CDSN, LRRC47, CYP2R1, MCAT, RFXANK, KCNK7, ADD3, CSF2RA, MOGS, EVPL, SLC9B2, PTGIR, POLDIP2, VMA12,
PSG7, PRSS12, KCTD11, MCAM, CDCA2, CENPV, CCDC121, FAAP24, CETN1, FXYD7, RPL35, PYGL, MAGEA11, TNFRSF13B, NTSR1, OR10X1, TNFRSF18, OTOP1, SLFN12, SHISAL2A, NATD1, CD244, LYSMD3, TSC2, CYP2W1,
GDPGP1, DEPP1, RPL31, GLT1D1, GTF3A, SPATA19, FA2H, MRLN, TENT5B, TRPC5, TUT1, CLIC4, ZNF28, CYB561D1, INHBA, ERGIC2, TAGLN3, KLHL3, NAGLU, STRA6, RNF123, ERICH3, NGEF, ABTB2, BRD1,
TADA1, CD27, ADCY6, LMTK3, CDC42EP1, GART, OR10G2, UXT, LMBRD2, CYP8B1, RBAK-RBAKDN, QRICH2, NOLC1, FAM219A, TPSD1, JMY, MIPEP, S100A7A, PDE8B, GRN, POC1B, POC1B-GALNT4, CHDH, PDZK1IP1, DRD5,
FANCC, PSKH1, HUWE1, MED30, RAB33A, HSH2D, CGNL1, SLC15A3, ZBTB2, CCER1, DXO, ZNF324, SLC28A3, CIB1, TSPAN3, ATP11C, SHB, NAGS, HYDIN, PPEF2, PRPS1L1, SLC16A10, CELF6, CEACAM16, IKBKE,
HELZ, GRM8, CAPN1, GOLGA8K, APOBEC4, PARVB, DSCAM, DLX5, SPO11, USP5, KRTAP10-1, POLN, HAUS3, ETV4, FAM222A, FBXO3, SYT5, SBNO2, DPYD, FAM220A, SMIM10L3, LRIG3, HNRNPK, MEF2B, BORCS8-MEF2B,
ATP6AP1, RAPGEF1, GPR62, NXNL1, TIFA, HOXA3, FSCN3, GASK1A, CLEC18C, LHFPL3, DGCR2, IL17B, SPMIP6, HMX1, SKA1, SPON2, SYNJ2, KDM5D, LGALS7B, BMP6, SLC22A2, SELPLG, SLC22A12, CLDN3, MSMO1,
GSAP, FAM236A, SMIM21, S100A4, S100A3, PNKP, LHFPL6, PRDX5, LRRC45, GABRD, MYL2, LTC4S, RENBP, PXMP2, PTCHD3, MRPL41, TP53RK, NKG7, GTPBP4, LGR5, NAGK, TBC1D3, TBC1D3B, PTPRE, GJB5,
NUDT17, CD248, MAGEC2, RALGPS1, EXOC3L1, TNFRSF11A, SCGB1D1, GPR173, CHI3L2, SYTL2, LCE3A, ABCC1, SLC8B1, KRT78, HDDC3, PLEKHA2, BORCS8, CD300LD, PMVK, SYNCRIP, SMTN, KLHDC9, BCAP31, SSR3, ACTL6B,
MNAT1, EPOR, CENPVL3, LLGL1, PI15, CDK11A, ZFHX2, THTPA, GK3, FCGR2C, COMP, DGKB, TSPAN15, WNT6, SARDH, CCER2, PLAC8, PCNX4, CALHM2, WDFY4, MTERF4, SERINC4, UBE2T, IL17RC, MEIOC,
WIPI1, SLC12A8, TRAPPC13, SHLD3, KLK6, AGAP2, SLC25A15, SECTM1, SSH3, ADAM12, TXN2, CHRNA2, PDHX, TRIM28, OSTF1, NMRK1, CAPN9, EIF4E, KCNIP2, PMPCA, ENTR1, TRIM74, DCAF12L2, BPIFB1, ACP2,
A1BG, SPEG, ACD, OR1S2, ABHD5, PBK, MOSPD1, RPH3A, TTC12, B4GALT7, IMPDH1, GALNT9, CLIP4, ZMYND8, GALNT8, MOGAT1, P2RY6, RNASEL, DDX24, IFI27L1, EXOC6B, ERN1, MZT2B, LGALS16, FXN,
UBXN6, TAF7L, ZNF134, TMEM61, ANKRD33B, MED8, HOXB1, INO80, ALKBH2, ORC4, CCHCR1, GRIK4, MORN2, DHX57, MEIG1, NPRL2, REPS1, XBP1, PLA2G1B, HOMER2, GNB3, FFAR1, FMR1, NCLN, SLC4A4,
ARL15, SNRPN, MYOC, CDH17, MRGPRE, NRG1, TAF11, CACNA2D3, TADA2B, DDTL, TMEM143, CRACR2B, CIROP, GALNTL6, MSANTD1, UMOD, SLC25A12, NPBWR2, ARHGAP23, LY6G6F, DNPEP, EPS8L1, PPP2R3B, MZB1, PSD4,
BPIFA1, OPRK1, RNF112, SNTN, LIN9, ACAA2, BCL11B, CMTM5, SLC9D1, UBAC2, RNF151, SLC39A2, CD8A, ERO1A, GHRH, ZHX1, ABCC5, MYH14, KRT40, SCOC, MROH1, ZC2HC1C, NBPF11, MDM2, PLEKHG4B,
NAPRT, PWWP2A, AAK1, OSBPL7, PARP1, NCOA4, RCC2, OR4A47, JAKMIP3, KIAA0319, ACOT8, CYP26A1, SNRPD3, GUCD1, SERPINB7, LAMA5, ROM1, FAAH2, SEZ6L2, MALL, TRIM29, OR2T7, DPP6, UHRF2, LRRTM3,
ALG2, SEC61B, FAM120B, IGDCC3, NPAS2, MYG1, ANAPC2, IFIT1B, GRM5, LUZP2, MEFV, NDUFA2, NHSL3, YBX2, TEX22, TOX2, UBR2, TSPAN17, METTL23, PRDM7, BPIFB6, NAXE, TMTC4, FKBP14, NTHL1,
INTS6, TRIM54, SPMAP2, ZNF592, ST6GAL2, ANKRD37, CALML6, DNMBP, CCDC134, GALC, DCDC2B, ATP2A2, DMD, WDR1, YBEY, ZSWIM3, LRRC8D, GUCA2B, SIGIRR, RBMX2, ANKMY2, RNF222, MOSMO, THEM5, ATP6V1G2,
CLPS, IL4R, FAM131A, ATP6V1C1, PHF10, PAMR1, FAM9A, ZNF41, MTLN, HS3ST1, RRAD, MCFD2, COL8A1, BLMH, SERPINA9, VGLL3, NEK10, ITGAX, MACC1, PENK, RPS11, TRIM32, TMED7-TICAM2, NEURL3, NBPF10,
RNPEPL1, TBC1D9B, ZNRF3, NKPD1, TMEM25, RNASEH2A, PLEKHA4, SIGLEC14, OXLD1, SHMT2, CST4, DOK4, MYL10, TRPM7, TRARG1, TACC3, SPC24, ZNF443, KRIT1, ANKIB1, ERMN, ZCCHC10, SPACA7, PLSCR4, SLC52A3,
DYNC1LI1, SLC13A2, COXFA4, KLK15, RO60, DMTF1, SAMD11, TMEM114, RAB23, CLSPN, TM4SF19, KCNA2, MYCBP2, HMX2, COPE, KRTAP10-3, PRSS37, STRIT1, PNMA8C, FERMT1, TTC16, DZANK1, SLC39A3, HS1BP3, FBXL15,
SNAP29, PATJ, WASH8P, RAX2, ALDH1A2, SMIM24, PRELID2, IL7R, ITSN1, SNN, CCL20, CRTC1, KCNIP4, PLPPR3, CACNG7, DLK2, TTLL12, PDLIM5, KY, TBL1X, GPN2, ZNF555, ALG3, EEF1AKMT4, CD101,
SF3A3, PELI3, BTC, SLAMF8, GBGT1, SSR4, FBXO33, DEF6, S100A7, IQCF6, DENND6A, TOX4, KRTAP1-3, RASSF8, GPR37L1, BMAL1, MICU2, CYP3A7-CYP3A51P, ARPIN-AP3S2, SEPHS2, KRTAP9-1, KIF3C, TVP23C-CDRT4, AWAT1, IGFBP6,
CAMK2A, WNK2, VASH2, IL17REL, KNCN, ENTHD1, FANCD2OS, RNF133, CIB4, KDELR3, ATP1B1, HINT1, AMER3, OLIG2, ZBED1, DHRSX, POGLUT2, OXSM, COX7A2L, ARRB2, TEX13B, SLC35G2, PGAP6, IPO8, SEC14L3,
IQSEC2, KRT76, TNP2, PRRX2, C1QB, VASN, REG3G, TMEM174, ZNF525, ARHGEF7, MTCL1, DNAH7, ADGRA1, CATSPER2, CHRNA4, PLCB2, SEC22C, PER2, FGF17, KRTAP1-5, CLEC18A, COL18A1, TMEM215, INSYN2A, LINC02762,
TEC, STOX1, TTC24, SLC15A2, MCRIP2, PRKCH, BZW2, STEAP4, NSD2, OR10H1, JTB, SACK1H, PSAPL1, ATP8A1, NUDT14, RUMY3, TCF25, ACY1, CAMSAP2, MRPS18A, GNAT1, ANAPC1, ZNF572, MX1, KLK12,
SH2B2, PRDM15, SH3BP5, LRP8, MNX1, VSIG8, WDR26, OTUD1, IGSF10, FABP1, IFNL1, TARS3, KRT4, PRKRA, CD4, PJVK, FABP6, CNIH2, RSPH6A, RTKN2, SLC38A10, ZNF804B, PHLPP2, KRTAP2-3, SORD,
CXCL17, CPEB1, LARP7, FAM167B, TEX47, MVP, TM9SF1, CHMP4C, ZFAND1, TMEM82, EVC2, GSN, OCIAD2, SIRPA, KLK1, SELENOI, SPEM3, CLDN9, KIF26B, GUF1, CABP5, DUSP3, ITIH1, EFNA3, SPPL3,
PPP3CB, TTC1, FAM114A2, MFAP3, GPR152, MMP15, IP6K2, BTBD16, LCN9, HRCT1, MDFI, UPK3B, TM7SF3, ZNF512B, MCC, AGK, SLC66A3, EIF2D, ABCC12, ANTXRL, TMEM238, ACADVL, C1QL3, DEGS2, SCNN1B,
NLRP5, UQCC4, RABGEF1, SUPT20H, BCAT2, NBAS, SLC5A5, OLA1, KNDC1, NAXD, SPMAP1, RABL2A, PXDNL, DDX19A, TOMM40, PRSS53, RPLP2, IL22RA2, PCDH1, CAVIN2, LCK, CNTN4, CHST6, GZMB, MAIP1,
RPGRIP1L, SMC5, MMRN2, MARCHF6, IGSF23, CMPK2, BRK1, EIF5AL1, NEB, LYZL2, PLA2G4D, EI24, HIVEP2, ALPG, PLCXD2, CFAP46, IQCF5, PEX11A, WDR93, ASB18, RNF149, OR8B2, RPL28, LCE1B, EIF4A2,
PARP9, VPS25, PRKAA2, PLPP3, HMGN2, WNT10A, KAT2A, CYP4F3, FBXW2, CCL17, SPANXD, RHOT2, TRIB3, TMEM45B, NCK2, GRIA2, EPB41L1, HIRIP3, MIEN1, NPY1R, SLCO1A2, BSG, INPP5F, TDRD9, ATP5MJ,
HOXA1, TFIP11, SHISA9, GHRHR, CD46, DLAT, VPS13C, FNDC9, SPATA31A1, SPATA31A7, SPATA31A5, SPATA31A6, TELO2, PLEKHG7, RIPK1, GPR142, IHO1, ATG7, GPAA1, OR7G2, PCDHAC1, TMEM135, CLUL1, RGL3, DNPH1,
ZNF655, ARSI, NAMPT, DNAAF5, FAM3A, OR2C1, CYFIP2, REDIC1, KRT20, FUT3, KCNH3, TMPRSS4, AKNA, REXO5, SMIM40, MBNL1, PRR5L, MED28, CPT1B, AVEN, HS3ST3A1, PDYN, STRC, UNC5CL, SLC6A7,
RAET1E, THOP1, GRAPL, MED7, DCPS, NUDT16, FLII, PHYHIP, HSPA1B, PDXK, ATP1A4, SAGE1, GCH1, DPEP2NB, GLRB, WWP2, PTPN6, PKNOX1, DHRS12, PFN3, GABRQ, LOXHD1, CRCP, PUDP, CLDN25,
GLT6D1, MFSD6L, TMEM86B, AFTPH, CSNK1E, SMIM13, BCLAF3, EBNA1BP2, TP53I13, UBE2U, NPIPB2, CCDC197, ATP2C2, MRPS2, RAPSN, GNPNAT1, CDK4, PABPC1L, ABRA, PPARA, WDR70, ATG101, NPIPA3, FAM9C, DCAF8L1,
LRRC7, B3GALT5, MPST, PATE2, FETUB, LRP3, MUC2, ECPAS, RPF2, SVIL, SLC60A1, HACD2, PERM1, NOL4L, FAM180A, BTG1, AP1S3, ATP11B, INPP5E, IRF5, IGLL5, PPP1R1B, KCNMB3, OR51G2, CHST8,
TNFRSF11B, ARL6, MILR1, INSM2, PKM, GUCA2A, KRTAP12-2, KATNBL1, MYBPC2, FBXW12, GSTT2B, FAM204A, SPNS2, LONP2, PGLYRP1, DIRAS3, JAZF1, AEBP2, PRTN3, TECPR2, CINP, TOPBP1, SCAP, LYSMD2, TMOD2,
SIGMAR1, ANKRD6, MRPL36, GZMK, CYP2C8, FOXA2, KIF13B, TTLL13, CCDC28B, WNT8A, SLC36A2, ADPGK, IDI1, SPPL2C, MAPRE2, ACTR3C, CHST1, SAP18, ZNF550, PARP15, TLR1, TLR6, SYNRG, SH3GL2, STIM2,
SLC35F5, MLF1, RALGPS2, NUDT10, INS-IGF2, INS, DBF4, COL26A1, OR3A2, LYRM9, LDAH, ZNF638, KLHDC7B, EPX, MYBPH, TMEM150C, ERMP1, DGLUCY, FCRLB, TNFSF10, CTNND1, BTBD18, TACR3, MYBPC1, COQ8A,
SLC30A2, LHX2, TMPRSS3, PRR15L, OR2A42, DDX28, A3GALT2, PADI2, SLC39A10, FUT1, FGF21, SIGLEC8, NBPF3, PARP6, WTAP, LIG4, ABHD13, CENPX, DNAJC1, PLAT, PTPN5, UQCRB, ERP29, TAF9B, GJA3,
CLEC4C, DPP3, MMAB, ST3GAL5, GNAS, AURKAIP1, CCDC112, EPHA6, ST6GALNAC4, MCM9, FAM20A, WFDC10B, ICMT, CHEK2, NKAPL, PA2G4, PDF, MFAP2, TRIM23, XKR4, FAM8A1, WBP2, PAGE2B, ARL10, MAN2B2,
PNPLA7, LRFN4, IKZF5, NKX1-2, HAPLN1, HPS3, CGB8, NIBAN3, CGB3, IKBKG, SCRN3, CIRSR, GINS1, TBC1D26, ZNF835, VSX2, XRRA1, SPCS2, ANTKMT, PDCD2, MAST2, SLC26A1, DNAI7, FGGY, AQP12A,
ROBO3, INAFM2, TFAP2A, PABPN1, DBX2, TAB1, OLFM2, USP8, NSMCE4A, DEFB124, MYL5, PRTG, FGF1, KRTAP3-2, MMP28, DACT2, SLC1A7, CFAP47, TRIP10, OR5AU1, OCEL1, SHC2, CMC4, CD160, RIN3,
NFRKB, DHDDS, CHST9, PDIA2, RAB11FIP3, ISYNA1, MSS51, NDUFA13, GRK4, INO80E, GPR143, SHROOM2, ANGPTL7, PSMC6, GLI2, DIS3L2, TBC1D12, ENDOU, ANKRD36, FBLIM1, PPP2R3A, ZNF70, OR10J4, PPBP, FAM135A,
CROT, KIF12, B4GALNT3, CYB5D1, NCBP2L, CENPVL2, MELK, TMEM115, CXCR1, RABEPK, PPFIA1, NEGR1, SAPCD2, ABHD14A, ARAP2, SRCAP, LIMK2, CPAMD8, CARTPT, NPIPA5, SPMIP11, FHIP1A, RABIF, IRGC, LCE3E,
MYO5B, NUP43, PTGES3L-AARSD1, PTGES3L, RUNDC1, COL4A1, NUDT16L1, FBXO32, LRFN3, PRKCB, UBA1, TMEM182, SLC67A2, TMEM89, LRRC18, STXBP2, ZNF80, CTAG1B, TUBA4B, ZNF91, KLHL1, NUDCD2, ZNF169, LRIG1, ZSWIM9

Link: https://ncbi.nlm.nih.gov/gene/4654
